# purine ribonucleotide biosynthetic process

Organism: Mus musculus
Source: Gene Ontology annotations
Aspect: biological process
Evidence codes: IEA electronic annotation; IMP mutant phenotype

The chemical reactions and pathways resulting in the formation of a purine ribonucleotide, a compound consisting of ribonucleoside (a purine base linked to a ribose sugar) esterified with a phosphate group at either the 3' or 5'-hydroxyl group of the sugar.

Genes annotated directly (2):
- Adsl (adenylosuccinate lyase): involved in, IEA
- Mthfd1 (methylenetetrahydrofolate dehydrogenase (NADP+ dependent), methenyltetrahydrofolate cyclohydrolase, formyltetrahydrofolate synthase): acts upstream of, IMP PMID:15611115

Further genes annotated to more specific terms (151):
Ada, Adcy1, Adcy10, Adcy2, Adcy3, Adcy4, Adcy5, Adcy6, Adcy7, Adcy8, Adcy9, Adcyap1, Adcyap1r1, Adk, Adss1, Adss2, Ak1, Ak2, Ak3, Ak4, Aldoa, Ampd1, Ampd2, Ampd3, Aprt,
Atg5lrt, Atic, Atp5f1a, Atp5f1b, Atp5f1c, Atp5f1d, Atp5f1e, Atp5mc1, Atp5mc2, Atp5mc3, Atp5me, Atp5mf, Atp5mg, Atp5pb, Atp5pd, Atp5pf, Atp5po, Bcl2l13, Cartpt, Cox11, Cox6b2, Ednrb, Fam3a, Gart, Gmpr,
Gmpr2, Gmps, Gucy1a1, Gucy1a2, Gucy1b1, Gucy1b2, Gucy2c, Gucy2d, Gucy2e, Gucy2f, Gucy2g, Guk1, Hprt1, Impdh1, Impdh2, Ldhc, Ldhd, Letmd1, Lipa, Mims2, mt-Atp6, mt-Atp8, mt-Nd1, mt-Nd2, mt-Nd3,
mt-Nd4, mt-Nd4l, mt-Nd5, mt-Nd6, Ndufa1, Ndufa10, Ndufa11, Ndufa12, Ndufa13, Ndufa2, Ndufa3, Ndufa5, Ndufa6, Ndufa7, Ndufa8, Ndufa9, Ndufab1, Ndufb1, Ndufb10, Ndufb11, Ndufb2, Ndufb3, Ndufb4, Ndufb5, Ndufb6,
Ndufb7, Ndufb8, Ndufb9, Ndufc1, Ndufc2, Ndufs1, Ndufs2, Ndufs3, Ndufs4, Ndufs5, Ndufs6, Ndufs7, Ndufs8, Ndufv1, Ndufv2, Ndufv3, Nme1, Nme2, Nme3, Nme4, Nme5, Nme6, Nme7, Nme9, Nppa,
Nppb, Nppc, Npr1, Npr2, Npr3, Ntsr1, Nudt2, Ostn, Paics, Papss1, Papss2, Pfas, Pnp, Ppat, Prps2, Ptger2, Ptger3, Ptger4, Pth2, Sdha, Sdhb, Sdhc, Sdhd, Slc25a13, Stoml2,
Tgfb1

Identifier: GO:0009152
Synonyms: purine ribonucleotide anabolism; purine ribonucleotide biosynthesis; purine ribonucleotide formation; purine ribonucleotide synthesis
Parent terms: is a purine nucleotide biosynthetic process; is a purine ribonucleotide metabolic process; is a ribonucleotide biosynthetic process
Child terms with annotated genes: AMP biosynthetic process (15); cAMP biosynthetic process (18); ADP biosynthetic process (4); GMP biosynthetic process (17); cGMP biosynthetic process (17); GTP biosynthetic process (11); IMP biosynthetic process (15); ATP biosynthetic process (81); ITP biosynthetic process (1); GDP biosynthetic process (1); 3'-phosphoadenosine 5'-phosphosulfate biosynthetic process (2); XMP biosynthetic process (8); purine ribonucleotide salvage (16)
